Disease: Ritscher-Schinzel syndrome 2
Species: Homo sapiens
Database: Rat Genome Database disease ontology annotations
Description: A Ritscher-Schinzel syndrome that has material basis in mutation in the CCDC22 gene on chromosome Xp11.
Identifier: DOID:0060572
Synonyms: CCDC22-RELATED CONDITION; RTSC2
Parent terms: is a Ritscher-Schinzel syndrome; is a X-linked recessive disease; is a intellectual disability
Evidence codes: IAGP association of genotype and phenotype

Genes annotated directly (2):
- CCDC22 (CCC complex scaffolding subunit CCDC22): IAGP from ClinVar; IAGP from OMIM; IAGP from ClinVar PMID:21826058; 2 more
- DOK7 (docking protein 7): IAGP from ClinVar PMID:16917026; IAGP from ClinVar PMID:22661499
